microRNA set: GO0061299 retina vasculature morphogenesis in camera type eye
Species: Mus musculus
Database: miEAA, miRWalk GO mature

microRNAs (4):
- mmu-let-7b-5p
- mmu-miR-124-3p
- mmu-miR-184-3p
- mmu-miR-31-5p
